Set: TG(20:3(5Z,8Z,11Z)/20:3n6/20:4(5Z,8Z,11Z,14Z))
Species: Homo sapiens
Database: Harmonizome dataset HMDB Metabolites of Enzymes
Link: http://www.hmdb.ca/metabolites/HMDB51200
Set type: metabolite
Association: protein-metabolite associations by manual literature curation
Measurement: association by literature curation

Genes (34):
LIPF, APOA4, APOA5, PNLIPRP1, APOC3, LIPE, LPL, PNLIP, PNPLA4, MOGAT1, CES1, APOB, CPT2, LIPC, MOGAT2, APOE, DGAT1, CEL, MTTP, MGLL, CD36, LIPG, SLC27A1, LIPA, CETP,
CPT1B, APOA1, DGAT2, PNLIPRP2, MOGAT3, PLB1, PNPLA3, CPT1A, P4HB
